GO term: meiotic spindle
Species: Saccharomyces cerevisiae S288C
Database: Gene Ontology annotations
Description: A spindle that forms as part of meiosis. Several proteins, such as budding yeast Spo21p, fission yeast Spo2 and Spo13, and C. elegans mei-1, localize specifically to the meiotic spindle and are absent from the mitotic spindle.
Identifier: GO:0072687
Parent terms: is a spindle
Aspect: cellular component
Evidence codes: IDA direct assay

Genes annotated directly (4):
- SPO13 (Spo13p): located in, IDA PMID:17493939
- CDC11 (septin CDC11): located in, IDA PMID:18826657
- CDC10 (septin CDC10): located in, IDA PMID:18826657
- SPR28 (septin SPR28): located in, IDA PMID:18826657
